cyclo(Trp-Asp-Pro-Val-Leu)
Homo sapiens, Harmonizome dataset CTD Gene-Chemical Interactions

Link: http://ctdbase.org/detail.go?type=chem&acc=C072247
Set type: chemical
Association: gene-chemical associations by manual literature curation
Measurement: association by literature curation

Genes (32):
NCF1, PTGS2, LEP, IL10, TNF, IL1B, EDN3, AVP, GUCY1B1, IL6, PTK2, MMP7, MMP13, NPPA, EDNRA, BCL2, NCF2, PXN, MYL2, HAND2, EDN2, APOE, EDN1, MMP9, CASP3,
MMP3, NOS2, TH, AGT, NFATC3, COL1A1, GJA1
